# Zygote, Embryo

Organism: Homo sapiens
Source: CellMarker 2.0
Tissue: Embryo
Condition: normal

Marker genes (3):
- ACCSL (1-aminocyclopropane-1-carboxylate synthase homolog (inactive) like): review (PMID 33647482)
- CLEC10A (C-type lectin domain containing 10A): review (PMID 33647482)
- H1-8 (H1.8 linker histone): reported as H1FOO; review (PMID 33647482)

Cell Ontology: CL:0010017
Papers: SSRE: Cell Type Detection Based on Sparse Subspace Representation and Similarity Enhancement. Genomics, proteomics & bioinformatics 2021 (PMID 33647482)
